autosomal dominant distal hereditary motor neuronopathy 15
Rattus norvegicus, Alliance of Genome Resources disease annotations

An autosomal dominant distal hereditary motor neuronopathy that is characterized by adult onset of slowly progressive distal weakness and atrophy of the lower limbs associated with absent reflexes and that has material basis in heterozygous mutation in the BAG3 gene on chromosome 10q26.

Identifier: DOID:0051042
Synonyms: HMND15; NEUROPATHY, DISTAL HEREDITARY MOTOR, AUTOSOMAL DOMINANT 15
Parent terms: is a autosomal dominant distal hereditary motor neuronopathy
Evidence codes: IEA electronic annotation

Associated genes (1):
- Bag3 (BAG cochaperone 3): implicated via orthology, IEA based on BAG3 (Hsa)
